Organism: Mus musculus
Source: miEAA, NPInter mature

microRNAs (4):
mmu-miR-370-3p, mmu-miR-551b-3p, mmu-miR-10b-5p, mmu-miR-10a-5p

microRNA set: NONMMUG008606
